Organism: Pseudomonas aeruginosa PAO1
Source: iModulonDB, dataset precise364
Method: independent component analysis of an RNA expression compendium
Expression variance explained: 0.27%

Member genes:
- ahpC (PA0139): alkyl hydroperoxide reductase [Post-translational modification, protein turnover,and chaperones]
- ahpF (PA0140): alkyl hydroperoxide reductase [Post-translational modification, protein turnover,and chaperones]
- PA0250: hypothetical protein [Signal transduction mechanisms]
- PA0848: alkyl hydroperoxide reductase [Post-translational modification, protein turnover,and chaperones]
- trxB2 (PA0849): thioredoxin reductase [Energy production and conversion]
- PA1942: hypothetical protein
- PA2868: hypothetical protein [Replication, recombination and repair]
- snr1 (PA3032): cytochrome C Snr1 [Energy production and conversion]
- PA3237: hypothetical protein [Function unknown]
- PA3287: hypothetical protein [Function unknown]
- PA4612: hypothetical protein [Function unknown]
- katB (PA4613): catalase [Energy production and conversion]
- PA5546: hypothetical protein [Cell wall/membrane/envelope biogenesis]

iModulon: Uncharacterized-6 iModulon
Category: Uncharacterized
